# female external genitalia

Organism: Mus musculus
Source: Alliance of Genome Resources curated wild-type expression
Aspect: anatomical structure

Genes expressed here (24):
- Anxa8 (annexin A8): (TS23, RNA in situ)
- Atp1b1 (ATPase, Na+/K+ transporting, beta 1 polypeptide): (TS23, RNA in situ)
- Bambi (BMP and activin membrane-bound inhibitor): (TS23, RNA in situ)
- Btc (betacellulin, epidermal growth factor family member): (TS23, RNA in situ)
- Cebpa (CCAAT/enhancer binding protein alpha): (TS23, RNA in situ)
- Elf3 (E74-like factor 3): (TS23, RNA in situ)
- Esr1 (estrogen receptor 1 (alpha)): (TS27, immunohistochemistry) PMID:26598695
- Gata3 (GATA binding protein 3): (TS23, RNA in situ)
- Isl1 (ISL1 transcription factor, LIM/homeodomain): (TS23, RNA in situ)
- Kcnk1 (potassium channel, subfamily K, member 1): (TS23, RNA in situ)
- Meis1 (Meis homeobox 1): (TS23, RNA in situ)
- Mpzl2 (myelin protein zero-like 2): (TS23, RNA in situ)
- Myl9 (myosin, light polypeptide 9, regulatory): (TS23, RNA in situ)
- Nfib (nuclear factor I/B): (TS23, RNA in situ)
- Npnt (nephronectin): (TS24, RNA in situ) PMID:11546798
- Nr3c1 (nuclear receptor subfamily 3, group C, member 1): (TS23, RNA in situ)
- Pitx2 (paired-like homeodomain transcription factor 2): (TS23, RNA in situ)
- Prr5l (proline rich 5 like): (TS23, RNA in situ)
- Rhbg (Rh family B glycoprotein): (TS23, RNA in situ)
- Scel (sciellin): (TS23, RNA in situ)
- Stra6 (stimulated by retinoic acid gene 6): (TS24, RNA in situ) PMID:9203140
- Tcf7 (transcription factor 7, T cell specific): (TS23, RNA in situ)
- Tjp2 (tight junction protein 2): (TS23, RNA in situ)
- Usf1 (upstream transcription factor 1): (TS23, RNA in situ)

Further genes annotated to more specific terms (118):
Tfap2c, Efnb2, Kcnab1, Prdm1, Dlx6os3, Thbd, Hs3st3b1, 4921509J17Rik, Osr2, Smoc2, Entpd3, Fbxw2, Lin28a, Dgkk, Tbx5, Trpm1, Zic3, Frzb, Gja1, Slc35f2, Bmp7, Dlx5, Slc14a1, Dlx6os1, Apcdd1,
Cldn6, Unc5d, Cyp1b1, Cldn7, Tbx2, Ano9, Syt13, Acp3, Serpinb3b, Grid2, Ctnnb1, Krt8, Cpm, Msx2, Dbndd2, Krt15, Sostdc1, Tfap2b, Il17re, Cyp3a11, Pcgf1, Zfp263, Cldn3, Tbx3, Igfbp2,
Leat1, Lef1, Epha4, Cxcl14, 2310076G05Rik, 5230400M03Rik, Krt6a, Krt19, Hoxb13, Mal2, Dsc3, Foxa1, Aldoa, Wnt5a, Kcna4, Col19a1, Wif1, Dlx1, Lnx1, 4933438K21Rik, Dmd, Msx1, C130075A20Rik, Hoxa13, Fkbp5,
Dsg2, Gstt3, Wnt7a, Prr36, Atf3, C1qa, Tbx4, Smc2, Irs4, Ttr, Mpeg1, Tspan12, Esr2, Mki67, Dkk1, Epha3, Sox7, 1110059G02Rik, Col17a1, Lhfpl3, Mup11, Aire, Tbc1d8, Bnipl, Cmklr2,
Cyp3a41a, Ripk4, Slit2, Gucy1a1, Ar, S100a6, Htr3b, Sox2, Shox2, Crygc, Tle4, Ptgfr, Clca1, Mybpc1, Mafb, Foxa2, Pgr, Sp1

Identifier: EMAPA:30984
Parent terms: is a external genitalia; part of female reproductive system
Child terms with annotated genes: labial fold (1); genital tubercle of female (139); labial swelling (20); clitoris (16)
